Disease: Manic Disorder
Species: Homo sapiens
Database: DisGeNET, curated associations
UMLS: C0024713
Class: Mental or Behavioral Dysfunction

Associated genes (71):
- HTR2A (5-hydroxytryptamine receptor 2A): score 0.50; CTD; 1 papers
- S100B (S100 calcium binding protein B): score 0.50; CTD; 2 papers
- ME2 (malic enzyme 2): score 0.31; PSYGENET; 1 papers
- ADCY2 (adenylate cyclase 2): score 0.30; CTD; 1 papers
- ADD3 (adducin 3): score 0.30; CTD; 1 papers
- GRK3 (G protein-coupled receptor kinase 3): score 0.30; CTD; 1 papers
- ANK3 (ankyrin 3): score 0.30; CTD; 3 papers
- BDNF (brain derived neurotrophic factor): score 0.30; CTD; 2 papers
- CACNA1C (calcium voltage-gated channel subunit alpha1 C): score 0.30; CTD; 4 papers
- CACNA1D (calcium voltage-gated channel subunit alpha1 D): score 0.30; CTD; 1 papers
- CD47 (CD47 molecule): score 0.30; CTD; 1 papers
- AKR1C4 (aldo-keto reductase family 1 member C4): score 0.30; CTD; 1 papers
- COMT (catechol-O-methyltransferase): score 0.30; CTD; 1 papers
- NCAN (neurocan): score 0.30; CTD; 1 papers
- DRD1 (dopamine receptor D1): score 0.30; CTD; 1 papers
- DRD5 (dopamine receptor D5): score 0.30; CTD; 1 papers
- GAD1 (glutamate decarboxylase 1): score 0.30; CTD; 1 papers
- GAD2 (glutamate decarboxylase 2): score 0.30; CTD; 1 papers
- GRIK2 (glutamate ionotropic receptor kainate type subunit 2): score 0.30; CTD; 1 papers
- GRIN2A (glutamate ionotropic receptor NMDA type subunit 2A): score 0.30; CTD; 1 papers
- NR3C1 (nuclear receptor subfamily 3 group C member 1): score 0.30; CTD; 1 papers
- GSK3A (glycogen synthase kinase 3 alpha): score 0.30; CTD; 1 papers
- GSK3B (glycogen synthase kinase 3 beta): score 0.30; CTD; 1 papers
- INS (insulin): score 0.30; CTD; 1 papers
- ITIH1 (inter-alpha-trypsin inhibitor heavy chain 1): score 0.30; CTD; 1 papers
- MTHFR (methylenetetrahydrofolate reductase): score 0.30; CTD; 1 papers
- NDUFV2 (NADH:ubiquinone oxidoreductase core subunit V2): score 0.30; CTD; 1 papers
- NTRK1 (neurotrophic receptor tyrosine kinase 1): score 0.30; CTD; 1 papers
- NTRK2 (neurotrophic receptor tyrosine kinase 2): score 0.30; CTD; 1 papers
- PC (pyruvate carboxylase): score 0.30; CTD; 1 papers
- PDE4B (phosphodiesterase 4B): score 0.30; CTD; 1 papers
- SERPINA1 (serpin family A member 1): score 0.30; CTD; 1 papers
- POMC (proopiomelanocortin): score 0.30; CTD; 2 papers
- POU3F2 (POU class 3 homeobox 2): score 0.30; CTD; 1 papers
- RELN (reelin): score 0.30; CTD; 3 papers
- PVALB (parvalbumin): score 0.30; CTD; 1 papers
- RPS6KA2 (ribosomal protein S6 kinase A2): score 0.30; CTD; 1 papers
- SCN2A (sodium voltage-gated channel alpha subunit 2): score 0.30; CTD; 1 papers
- SLC5A3 (solute carrier family 5 member 3): score 0.30; CTD; 1 papers
- SLC6A4 (solute carrier family 6 member 4): score 0.30; CTD; 2 papers
- SNAP25 (synaptosome associated protein 25): score 0.30; CTD; 1 papers
- SP4 (Sp4 transcription factor): score 0.30; CTD; 1 papers
- SRPK2 (SRSF protein kinase 2): score 0.30; CTD; 1 papers
- STK4 (serine/threonine kinase 4): score 0.30; CTD; 1 papers
- TAC1 (tachykinin precursor 1): score 0.30; CTD; 1 papers
- TACR1 (tachykinin receptor 1): score 0.30; CTD; 1 papers
- TRPC3 (transient receptor potential cation channel subfamily C member 3): score 0.30; CTD; 1 papers
- TRPM2 (transient receptor potential cation channel subfamily M member 2): score 0.30; CTD; 1 papers
- TSHB (thyroid stimulating hormone subunit beta): score 0.30; CTD; 1 papers
- BHLHE40 (basic helix-loop-helix family member e40): score 0.30; CTD; 1 papers
- FADS2 (fatty acid desaturase 2): score 0.30; CTD; 1 papers
- ZNF592 (zinc finger protein 592): score 0.30; CTD; 1 papers
- TRANK1 (tetratricopeptide repeat and ankyrin repeat containing 1): score 0.30; CTD; 1 papers
- HDAC5 (histone deacetylase 5): score 0.30; CTD; 1 papers
- CPLX2 (complexin 2): score 0.30; CTD; 1 papers
- CPLX1 (complexin 1): score 0.30; CTD; 1 papers
- NTNG1 (netrin G1): score 0.30; CTD; 1 papers
- SHANK2 (SH3 and multiple ankyrin repeat domains 2): score 0.30; CTD; 1 papers
- RIMS1 (regulating synaptic membrane exocytosis 1): score 0.30; CTD; 1 papers
- SSBP2 (single stranded DNA binding protein 2): score 0.30; CTD; 1 papers
- TENM4 (teneurin transmembrane protein 4): score 0.30; CTD; 1 papers
- PLEKHO1 (pleckstrin homology domain containing O1): score 0.30; CTD; 1 papers
- MRPS33 (mitochondrial ribosomal protein S33): score 0.30; CTD; 1 papers
- ZCCHC2 (zinc finger CCHC-type containing 2): score 0.30; CTD; 1 papers
- PACS1 (phosphofurin acidic cluster sorting protein 1): score 0.30; CTD; 1 papers
- FSTL5 (follistatin like 5): score 0.30; CTD; 1 papers
- STARD9 (StAR related lipid transfer domain containing 9): score 0.30; CTD; 1 papers
- LMAN2L (lectin, mannose binding 2 like): score 0.30; CTD; 1 papers
- NTNG2 (netrin G2): score 0.30; CTD; 1 papers
- DIXDC1 (DIX domain containing 1): score 0.30; CTD; 1 papers
- THSD7A (thrombospondin type 1 domain containing 7A): score 0.30; CTD; 1 papers
